Set: neutrophil differentiation (GO:0030223)
Species: Danio rerio
Database: FishEnrichr library GO Biological Process GeneRIF
Set type: genes linked to the term through PubMed papers that mention both

Genes (11):
192346, cebp1, cebpa, irf8, ism1, myb, ncor1, ncor2, rac2, tmem88a, usb1
